Structure: pseudotrachea
Species: Drosophila melanogaster
Database: Alliance of Genome Resources curated wild-type expression
Description: Open channel that extends from the dorsal medial region of the labellum, pointing slightly around the outside of each half of the labellum. The pseudotrachea is kept open by narrow, somewhat variably shaped, transverse, sclerotized bands, the ends of which are free from the derm. There are 6 of these per palpus, conducting food to the tip of the labrum.
Identifier: FBbt:00004164
Synonyms: pseudotracheal ridge; pseudotracheal row
Parent terms: is a anatomical space; part of labellum

Genes expressed here (2):
- Obp19d (Odorant-binding protein 19d): (adult stage, immunohistochemistry) PMID:11456419
- Mvl (Malvolio): (adult stage, in situ reporter) PMID:7621816
